hereditary spastic paraplegia 57
Mus musculus, Alliance of Genome Resources disease annotations

A hereditary spastic paraplegia that has material basis in mutation in the TFG gene on chromosome 3q12.

Identifier: DOID:0110809
Synonyms: autosomal recessive spastic paraplegia 57; autosomal recessive spastic paraplegia type 57; SPG57
Parent terms: is a autosomal recessive disease; is a hereditary spastic paraplegia
Evidence codes: IEA electronic annotation

Associated genes (1):
- Tfg (Trk-fused gene): implicated via orthology, IEA based on TFG (Hsa)
